microRNA set: GO0002250 adaptive immune response
Species: Mus musculus
Database: miEAA, miRWalk GO mature

microRNAs (7):
- mmu-miR-149-5p
- mmu-miR-324-3p
- mmu-miR-24-3p
- mmu-miR-541-5p
- mmu-miR-7b-5p
- mmu-miR-146a-5p
- mmu-miR-9-5p
